# regulation of cell division

Organism: Homo sapiens
Source: Gene Ontology annotations
Aspect: biological process
Evidence codes: IBA biological aspect of ancestor; IDA direct assay; IEA electronic annotation; IMP mutant phenotype; ISS sequence or structural similarity

Any process that modulates the frequency, rate or extent of the physical partitioning and separation of a cell into daughter cells.

Genes annotated directly (16):
- DR1 (down-regulator of transcription 1): involved in, IDA PMID:20562830; IEA
- TADA3 (transcriptional adaptor 3): involved in, IDA PMID:20562830; IEA
- YEATS2 (YEATS domain containing 2): involved in, IDA PMID:20562830; IEA
- TADA2A (transcriptional adaptor 2A): involved in, IDA PMID:20562830; IEA
- KAT14 (lysine acetyltransferase 14): involved in, IDA PMID:20562830; IEA
- WDR5 (WD repeat domain 5): involved in, IDA PMID:20562830; IEA
- FSD1 (fibronectin type III and SPRY domain containing 1): involved in, IDA PMID:12445389; IBA
- PLK3 (polo like kinase 3): involved in, IDA PMID:20951827
- ZZZ3 (zinc finger ZZ-type containing 3): involved in, IDA PMID:20562830; IEA
- CIB1 (calcium and integrin binding 1): involved in, IMP PMID:20951827
- EFHC1 (EF-hand domain containing 1): involved in, IMP PMID:19734894
- KIF18B (kinesin family member 18B): involved in, IDA PMID:20600703
- KAT2A (lysine acetyltransferase 2A): involved in, IDA PMID:20562830
- DLL1 (delta like canonical Notch ligand 1): involved in, ISS; IEA
- MBIP (MAP3K12 binding inhibitory protein 1): involved in, IDA PMID:20562830; IEA
- SGF29 (SAGA complex associated factor 29): involved in, IDA PMID:20562830; IEA

Genes annotated directly: involved in, ISS (4):
NLRP5, OOEP, RACK1, TLE6

Complexes and other annotated entities (1):
- GCN5-containing ATAC complex: involved in, IDA PMID:20562830

Further genes annotated to more specific terms (123):
- INCENP (inner centromere protein)
- CETN2 (centrin 2)
- MIR145 (microRNA 145)
- KLHL21 (kelch like family member 21)
- RACGAP1 (Rac GTPase activating protein 1)
- MRGPRX2 (MAS related GPR family member X2)
- PTCH1 (patched 1)
- ESRRB (estrogen related receptor beta)
- ECT2 (epithelial cell transforming 2)
- ZFYVE19 (zinc finger FYVE-type containing 19)
- SHH (sonic hedgehog signaling molecule)
- SFN (stratifin)
- KIF20A (kinesin family member 20A)
- RBX1 (ring-box 1)
- TAS1R2 (taste 1 receptor member 2)
- DRD3 (dopamine receptor D3)
- GPR15LG (G protein-coupled receptor 15 ligand)
- KDF1 (keratinocyte differentiation factor 1)
- EVI2B (ecotropic viral integration site 2B)
- CHMP4C (charged multivesicular body protein 4C)
- NUP62 (nucleoporin 62)
- RXFP3 (relaxin family peptide receptor 3)
- OPN1LW (opsin 1, long wave sensitive)
- CDC42 (cell division cycle 42)
- CIT (citron rho-interacting serine/threonine kinase)
- BECN1 (beclin 1)
- LBH (LBH regulator of Wnt signaling pathway)
- TAS2R13 (taste 2 receptor member 13)
- TAL1 (TAL bHLH transcription factor 1, erythroid differentiation factor)
- ZFYVE26 (zinc finger FYVE-type containing 26)
- BBS4 (Bardet-Biedl syndrome 4)
- PIK3C3 (phosphatidylinositol 3-kinase catalytic subunit type 3)
- AURKB (aurora kinase B)
- MLLT3 (MLLT3 super elongation complex subunit)
- KIF20B (kinesin family member 20B)
- NCOA3 (nuclear receptor coactivator 3)
- CALM3 (calmodulin 3)
- DCDC1 (doublecortin domain containing 1)
- INSC (INSC spindle orientation adaptor protein)
- KLHL13 (kelch like family member 13)
- TP63 (tumor protein p63)
- FGF1 (fibroblast growth factor 1)
- E2F8 (E2F transcription factor 8)
- PKP4 (plakophilin 4)
- CCDC66 (coiled-coil domain containing 66)
- E2F7 (E2F transcription factor 7)
- MYC (MYC proto-oncogene, bHLH transcription factor)
- BCL2L1 (BCL2 like 1)
- KIF14 (kinesin family member 14)
- YME1L1 (YME1 like 1 ATPase)
- GIT1 (GIT ArfGAP 1)
- PRKCE (protein kinase C epsilon)
- SFRP2 (secreted frizzled related protein 2)
- CSPP1 (centrosome and spindle pole associated protein 1)
- OSGIN1 (oxidative stress induced growth inhibitor 1)
- RAB11FIP4 (RAB11 family interacting protein 4)
- CDK2AP2 (cyclin dependent kinase 2 associated protein 2)
- SUSD2 (sushi domain containing 2)
- PLK1 (polo like kinase 1)
- DDB1 (damage specific DNA binding protein 1)
- KIF13A (kinesin family member 13A)
- AURKA (aurora kinase A)
- FGFR2 (fibroblast growth factor receptor 2)
- SIRT2 (sirtuin 2)
- RAB11FIP3 (RAB11 family interacting protein 3)
- CDC14A (cell division cycle 14A)
- HDGF (heparin binding growth factor)
- KLHL9 (kelch like family member 9)
- ARF6 (ARF GTPase 6)
- HTR2B (5-hydroxytryptamine receptor 2B)
- GIPC1 (GIPC PDZ domain containing family member 1)
- CALM1 (calmodulin 1)
- CCP110 (centriolar coiled-coil protein 110)
- CXCR5 (C-X-C motif chemokine receptor 5)
- BLM (BLM RecQ like helicase)
- DRD2 (dopamine receptor D2)
- MAP9 (microtubule associated protein 9)
- CDC25B (cell division cycle 25B)
- WNK1 (WNK lysine deficient protein kinase 1)
- SSTR5 (somatostatin receptor 5)
- ENTR1 (endosome associated trafficking regulator 1)
- OR1A2 (olfactory receptor family 1 subfamily A member 2)
- CDCA8 (cell division cycle associated 8)
- CDC14B (cell division cycle 14B)
- PDXP (pyridoxal phosphatase)
- TXNIP (thioredoxin interacting protein)
- ANKRD53 (ankyrin repeat domain 53)
- SH3GLB1 (SH3 domain containing GRB2 like, endophilin B1)
- NKX3-1 (NK3 homeobox 1)
- AURKC (aurora kinase C)
- CHMP3 (charged multivesicular body protein 3)
- CUL4A (cullin 4A)
- RHOA (ras homolog family member A)
- CUL3 (cullin 3)
- PRDM15 (PR/SET domain 15)
- BIRC6 (baculoviral IAP repeat containing 6)
- CALM2 (calmodulin 2)
- OPN1MW (opsin 1, medium wave sensitive)
- PIN1 (peptidylprolyl cis/trans isomerase, NIMA-interacting 1)
- CENPV (centromere protein V)
- PKN2 (protein kinase N2)
- OR2A4 (olfactory receptor family 2 subfamily A member 4)
- MAP10 (microtubule associated protein 10)
- SMYD5 (SMYD family member 5)
- DCAF11 (DDB1 and CUL4 associated factor 11)
- BIRC5 (baculoviral IAP repeat containing 5)
- SETD2 (SET domain containing 2, histone lysine methyltransferase)
- VPS4A (vacuolar protein sorting 4 homolog A)
- RAB11A (RAB11A, member RAS oncogene family)
- CUL4B (cullin 4B)
- PIK3R4 (phosphoinositide-3-kinase regulatory subunit 4)
- MYO19 (myosin XIX)
- PRC1 (protein regulator of cytokinesis 1)
- AHCTF1 (AT-hook containing transcription factor 1)
- UVRAG (UV radiation resistance associated)
- SPAST (spastin)
- SVIL (supervillin)
- CDC14C (cell division cycle 14C)
- KIF23 (kinesin family member 23)
- EXOC7 (exocyst complex component 7)
- POU5F1 (POU class 5 homeobox 1)
- CDC6 (cell division cycle 6)
- ATXN10 (ataxin 10)

Identifier: GO:0051302
Parent terms: is a regulation of cellular process
Regulates: regulates cell division
Child terms with annotated genes: regulation of asymmetric cell division (2); regulation of epidermal cell division (3); regulation of cytokinesis (95); positive regulation of cell division (56); negative regulation of cell division (13); regulation of stem cell division (11)
